Organism: Homo sapiens
Source: Human Reference Atlas ASCT+B tables
Organ: lymph node
References: Summers KL, Hock BD, McKenzie JL, Hart DN. Phenotypic characterization of five dendritic cell subsets in human tonsils. Am J Pathol. 2001 Jul;1591:285-95. https://doi.org/10.1016/S0002-94401061694-X. PMID: 11438475; PMCID: PMC1850402.; https://doi.org/10.1016/S0002-94401061694-X; Jegalian AG, Facchetti F, Jaffe ES. Plasmacytoid dendritic cells: physiologic roles and pathologic states. Adv Anat Pathol. 2009 Nov;166:392-404. https://doi.org/10.1097/PAP.0b013e3181bb6bc2. PMID: 19851130; PMCID: PMC6329307.; https://doi.org/10.1097/pap.0b013e3181bb6bc2

Gene markers (4):
JCHAIN, CLEC4C, GZMB, IL3RA

Protein markers (5):
- CD11c-
- CD123+
- CD303+
- CD45RA+
- TCF4+

Cell type: Plasmacytoid Dendritic Cell, lymph node
Located in: Paracortical Cord
